nephronophthisis 7
Xenopus laevis, Alliance of Genome Resources disease annotations

A nephronophthisis that has material basis in homozygous mutation in the GLIS2 gene on chromosome 16p13.

Identifier: DOID:0111116
Synonyms: NPHP7
Parent terms: is a nephronophthisis
Evidence codes: IEA electronic annotation

Associated genes (2):
- glis2.L (GLIS family zinc finger 2 L homeolog): implicated via orthology, IEA based on GLIS2 (Hsa)
- glis2.S (GLIS family zinc finger 2 S homeolog): implicated via orthology, IEA based on GLIS2 (Hsa)
